Organism: Mus musculus
Source: Gene Ontology annotations
Aspect: biological process
Evidence codes: IMP mutant phenotype

Genes annotated directly (2):
- Pten (phosphatase and tensin homolog): acts upstream of or within, IMP (regulates myeloid cell apoptotic process) PMID:9990064
- Thra (thyroid hormone receptor alpha): acts upstream of or within, IMP PMID:18203951

Further genes annotated to more specific terms (31):
- Cdkn2a (cyclin dependent kinase inhibitor 2A)
- Hcar2 (hydroxycarboxylic acid receptor 2)
- Sirt1 (sirtuin 1)
- Stat5a (signal transducer and activator of transcription 5A)
- Nod2 (nucleotide-binding oligomerization domain containing 2)
- Itpkb (inositol 1,4,5-trisphosphate 3-kinase B)
- Il18 (interleukin 18)
- Adam17 (a disintegrin and metallopeptidase domain 17)
- Pik3cb (phosphatidylinositol-4,5-bisphosphate 3-kinase catalytic subunit beta)
- Cxcr2 (C-X-C motif chemokine receptor 2)
- Adipoq (adiponectin, C1Q and collagen domain containing)
- Ccl5 (C-C motif chemokine ligand 5)
- Ccr5 (C-C motif chemokine receptor 5)
- Pik3cd (phosphatidylinositol-4,5-bisphosphate 3-kinase catalytic subunit delta)
- Ghsr (growth hormone secretagogue receptor)
- Selenos (selenoprotein S)
- Kitl (kit ligand)
- Mif (macrophage migration inhibitory factor (glycosylation-inhibiting factor))
- Fcer1g (Fc receptor, IgE, high affinity I, gamma polypeptide)
- Cd44 (CD44 antigen)
- Mef2c (myocyte enhancer factor 2C)
- Apoh (apolipoprotein H)
- Anxa1 (annexin A1)
- Bcl2 (B cell leukemia/lymphoma 2)
- Fcgr2b (Fc receptor, IgG, low affinity IIb)
- Maea (macrophage erythroblast attacher)
- Slc7a11 (solute carrier family 7 (cationic amino acid transporter, y+ system), member 11)
- St6gal1 (beta galactoside alpha 2,6 sialyltransferase 1)
- Clec5a (C-type lectin domain family 5, member a)
- Il3 (interleukin 3)
- Epo (erythropoietin)

GO term: regulation of myeloid cell apoptotic process
Any process that modulates the frequency, rate, or extent of myeloid cell apoptotic process.
Identifier: GO:0033032
Parent terms: is a regulation of apoptotic process
Regulates: regulates myeloid cell apoptotic process
Child terms with annotated genes: regulation of mast cell apoptotic process (5); regulation of neutrophil apoptotic process (10); negative regulation of myeloid cell apoptotic process (20); positive regulation of myeloid cell apoptotic process (9); regulation of erythrocyte apoptotic process (1); regulation of macrophage apoptotic process (9)
